Gene list: sensory organ precursor cell fate determination (GO:0016360)
Species: Drosophila melanogaster
Database: FlyEnrichr library GO Biological Process GeneRIF Predicted zscore
Set type: genes predicted for the term from their co-expression with genes already linked to it

Genes (22):
- ADD1 (ADD domain-containing protein 1)
- chif (chiffon)
- chm (chameau)
- Chro (Chromator)
- CtBP (C-terminal Binding Protein)
- CycE (Cyclin E)
- Delta (delta)
- fz (frizzled)
- gro (groucho)
- Ino80 (INO80 complex subunit)
- jing (jing)
- mnb (minibrain)
- pon (partner of numb)
- Prp40 (pre-mRNA processing factor 40)
- pzg (putzig)
- rump (rumpelstiltskin)
- Set8 (SET domain containing 8)
- shg (shotgun)
- Top2 (Topoisomerase 2)
- Utx (Utx histone demethylase)
- Wnt5 (Wnt oncogene analog 5)
- zld (zelda)
